# multivesicular body lumen

Organism: Homo sapiens
Source: Harmonizome dataset GO Cellular Component Annotations 2023
Set type: cellular component
Association: gene-cellular component associations from curated gene annotations
Measurement: association by literature curation

Genes (7):
- SFTPB (surfactant protein B)
- SFTPC (surfactant protein C)
- PGA5 (pepsinogen A5)
- CTSH (cathepsin H)
- NAPSA (napsin A aspartic peptidase)
- PGA3 (pepsinogen A3)
- PGA4 (pepsinogen A4)

Link: http://amigo.geneontology.org/amigo/term/GO:0097486
